GO term: negative regulation of growth of unicellular organism as a thread of attached cells
Species: Candida tropicalis MYA-3404
Database: Gene Ontology annotations
Description: Any process that decreases the frequency, rate or extent of the process in which cells remain attached after division and form thread-like filaments that may penetrate into a solid growth medium.
Identifier: GO:0070785
Parent terms: is a regulation of growth of unicellular organism as a thread of attached cells; is a negative regulation of filamentous growth of a population of unicellular organisms
Regulates: negatively regulates growth of unicellular organism as a thread of attached cells
Child terms with annotated genes: negative regulation of pseudohyphal growth (5)
Aspect: biological process
Evidence codes: IEA electronic annotation

Genes annotated directly: acts upstream of or within, IEA (5):
SOH1, CTRG_03210, ZCF13, HAL9, WOR2

Further genes annotated to more specific terms (5):
HSL1, HAT2, HAT1, RAP1, FKH2
